VANGL2
Homo sapiens, Harmonizome dataset Pathway Commons Protein-Protein Interactions

VANGL planar cell polarity protein 2. The protein encoded by this gene is a membrane protein involved in the regulation of planar cell polarity, especially in the stereociliary bundles of the cochlea. The encoded protein transmits directional signals to individual cells or groups of cells in epithelial sheets. This protein is also involved in the development of the neural plate. [provided by RefSeq, Sep 2011] (NCBI Entrez Gene Database, 57216)

Link: http://www.ncbi.nlm.nih.gov/gene/57216
Set type: interacting protein
Association: protein-protein associations from low-throughput or high-throughput protein-protein interaction data
Measurement: association by data aggregation

Genes (4):
- YWHAG (tyrosine 3-monooxygenase/tryptophan 5-monooxygenase activation protein gamma)
- DVL1 (dishevelled segment polarity protein 1)
- UBC (ubiquitin C)
- MAGI3 (membrane associated guanylate kinase, WW and PDZ domain containing 3)
